microRNA set: IRAK2 mediated activation of TAK1 complex upon TLR7/8 or 9 stimulation
Species: Homo sapiens
Database: miEAA, miRPathDB Reactome mature

microRNAs (15):
hsa-miR-6730-5p hsa-miR-146a-5p hsa-miR-651-3p hsa-miR-301a-3p hsa-miR-653-5p hsa-miR-23b-3p hsa-miR-301b-3p hsa-miR-146b-5p hsa-miR-454-3p hsa-miR-4295 hsa-miR-3666 hsa-miR-6716-5p hsa-miR-130a-3p hsa-miR-488-3p hsa-miR-892b
